Relations of Homo sapiens USP38 in curated interaction databases, through Pathway Commons

USP38 interacts with ADAR (IntAct/BioGRID) [PMID 26186194, 28514442, 33961781]; AHSG (IntAct/BioGRID) [PMID 26186194, 28514442, 33961781]; BIRC5 (BioGRID) [PMID 34438346]; BMAL1 (BioGRID) [PMID 29871923]; CKB (BioGRID) [PMID 31874856]; DDX39A (BioGRID) [PMID 32393512]; FASN (BioGRID) [PMID 35812059]; FBXW7 (BioGRID) [PMID 34102342]; GNB5 (BioGRID) [PMID 26186194]; H1-3 (IntAct/BioGRID) [PMID 26186194, 28514442, 33961781]; H2BC3 (BioGRID) [PMID 33240782]; H3C1 (BioGRID) [PMID 33240782]; H3C10 (BioGRID) [PMID 33240782]; H3C11 (BioGRID) [PMID 33240782]; H3C12 (BioGRID) [PMID 33240782]; H3C2 (BioGRID) [PMID 33240782]; H3C3 (BioGRID) [PMID 33240782]; H3C4 (BioGRID) [PMID 33240782]; H3C6 (BioGRID) [PMID 33240782]; H3C7 (BioGRID) [PMID 33240782]; H3C8 (BioGRID) [PMID 33240782]; HDAC1 (BioGRID) [PMID 31874856]; HMX2 (IntAct) [PMID 19615732]; HMX3 (BioGRID) [PMID 19615732, 36204976]; HSPB1 (IntAct/BioGRID) [PMID 19615732].
USP38 interacts with KAT5 (IntAct) [PMID 32814053]; KDM1A (BioGRID) [PMID 30497519]; KDM5B (BioGRID) [PMID 33240782]; KRT6B (BioGRID) [PMID 31874856]; LDHA (BioGRID) [PMID 31874856]; LGALS7 (IntAct/BioGRID) [PMID 19615732]; LGALS7B (IntAct/BioGRID) [PMID 19615732]; LMO3 (IntAct) [PMID 32814053]; MCM6 (BioGRID) [PMID 31874856]; PRKCA (IntAct) [PMID 32814053]; QARS1 (BioGRID) [PMID 31874856]; RPL7 (IntAct/BioGRID) [PMID 19615732]; RPS12 (IntAct/BioGRID) [PMID 19615732]; RPS27A (BioGRID) [PMID 31874856]; SEM1 (IntAct/BioGRID) [PMID 24811749]; SETDB1 (IntAct) [PMID 32814053]; TRIM16 (BioGRID) [PMID 33961781]; UBC (BioGRID) [PMID 29576527]; VAV2 (IntAct/BioGRID) [PMID 18654987]; VIRMA (BioGRID) [PMID 29507755]; YWHAG (IntAct) [PMID 32814053]; ZHX2 (BioGRID) [PMID 36037364].